GO term: carbamoyl-phosphate synthase (ammonia) activity
Species: Escherichia coli K-12
Database: Gene Ontology annotations
Description: Catalysis of the reaction: 2 ATP + hydrogencarbonate + NH4+ = 2 ADP + carbamoyl phosphate + 2 H+ + phosphate.
Identifier: GO:0004087
Synonyms: carbamoyl phosphate synthase (ammonia) activity
Parent terms: is a ligase activity, forming carbon-nitrogen bonds
Aspect: molecular function
Evidence codes: EXP inferred from experiment; IDA direct assay; IEA electronic annotation

Genes annotated directly (1):
- carB (carbamoyl-phosphate synthetase large subunit): enables, IDA PMID:3549732; EXP PMID:4944634; IEA
